TG(20:5(5Z,8Z,11Z,14Z,17Z)/18:1(11Z)/20:5(5Z,8Z,11Z,14Z,17Z))
Homo sapiens, Harmonizome dataset HMDB Metabolites of Enzymes

Link: http://www.hmdb.ca/metabolites/HMDB55721
Set type: metabolite
Association: protein-metabolite associations by manual literature curation
Measurement: association by literature curation

Genes (34):
APOA1, APOA4, APOA5, APOB, APOC3, APOE, CD36, CEL, CES1, CETP, CPT1A, CPT1B, CPT2, DGAT1, DGAT2, LIPA, LIPC, LIPE, LIPF, LIPG, LPL, MGLL, MOGAT1, MOGAT2, MOGAT3,
MTTP, P4HB, PLB1, PNLIP, PNLIPRP1, PNLIPRP2, PNPLA3, PNPLA4, SLC27A1
